microRNA set: PSMA1
Species: Homo sapiens
Database: miEAA, NPInter precursor

microRNAs (7):
hsa-mir-448, hsa-mir-206, hsa-mir-148a, hsa-mir-6838, hsa-mir-32, hsa-mir-6807, hsa-mir-148b
